Organism: Homo sapiens
Source: GenCC gene-disease validity submissions

Genes (1):
- ZMYND10 (zinc finger MYND-type containing 10): strong (autosomal recessive, Ambry Genetics); definitive (autosomal recessive, ClinGen) PMID:17413031 PMID:23715323; strong (autosomal recessive, Labcorp Genetics (formerly Invitae)) PMID:23891469 PMID:23891471; strong (autosomal recessive, G2P) PMID:23891471; 1 more

Disease: primary ciliary dyskinesia 22
Identifier: MONDO:0014192
